# nrf

Organism: Homo sapiens
Source: Harmonizome dataset GeneRIF Biological Term Annotations
Set type: biological term
Association: gene-biological term associations from literature-supported statements describing functions of genes
Measurement: association by literature curation

Genes (8):
ELANE, HMOX1, HNRNPDL, NFE2L2, NKRF, NOS2, NQO1, PLG
